Gene set: positive regulation of photoreceptor cell differentiation (GO:0046534)
Species: Drosophila melanogaster
Database: FlyEnrichr library GO Biological Process GeneRIF Predicted zscore
Set type: genes predicted for the term from their co-expression with genes already linked to it

Genes (44):
- aph-1 (anterior pharynx defective 1)
- Art1 (Arginine methyltransferase 1)
- boca (boca)
- CSN8 (COP9 signalosome subunit 8)
- dUTPase (Deoxyuridine triphosphatase)
- e(r) (enhancer of rudimentary)
- Gos28 (Golgi SNARE, 28 kDa)
- HP1c (Heterochromatin Protein 1c)
- HP4 (Heterochromatin protein 4)
- icln (icln)
- ix (intersex)
- kri (krishah)
- mad2 (mad2)
- mago (mago nashi)
- MED22 (Mediator complex subunit 22)
- Mocs2B (Molybdenum cofactor synthesis 2B)
- MRG15 (MORF-related gene 15)
- Nedd8 (Nedd8 ubiquitin like modifier)
- Nlp (Nucleoplasmin)
- Nxt1 (NTF2-related export protein 1)
- Papst2 (PAPS transporter 2)
- pch2 (pachytene checkpoint 2)
- Pgam5 (Phosphoglycerate mutase 5)
- pim (pimples)
- Psf1 (Partner of Sld Five 1)
- Psf2 (Partner of Sld Five 2)
- r2d2 (r2d2)
- rumi (rumi)
- san (separation anxiety)
- Sce (Sex combs extra)
- SkpA (SKP1-related A)
- SmD1 (Small ribonucleoprotein particle protein SmD1)
- Snr1 (Snf5-related 1)
- Spc25 (Spc25)
- spn-A (spindle A)
- Sse (Separase)
- strat (stratum)
- Su(fu) (Suppressor of fused)
- Tbp (TATA binding protein)
- TFAM (mitochondrial transcription factor A)
- tra2 (transformer 2)
- tum (tumbleweed)
- Uba3 (Ubiquitin-like activating enzyme 3)
- Wdr82 (WD repeat domain 82)
